Oculocutaneous albinism type 2
Homo sapiens, Orphanet rare diseases and associated genes

A form of oculocutaneous albinism characterized by variable hypopigmentation of the skin and hair, numerous characteristic ocular changes and misrouting of the optic nerves at the chiasm.

Identifier: ORPHA:79432
Parent terms: is a Oculocutaneous albinism

Associated genes (2):
- MC1R (melanocortin 1 receptor): modifying germline mutation, PMID:12876664
- OCA2 (OCA2 melanosomal transmembrane protein): disease-causing germline mutation(s)
